WL-152815
Homo sapiens, Probes & Drugs

Targets (6):
- ALDH1A1 (aldehyde dehydrogenase 1 family member A1): biochemical pActivity 5.5
- IMPA1 (inositol monophosphatase 1): biochemical pActivity 5.0
- KMT2A (lysine methyltransferase 2A): biochemical pActivity 4.6
- MAPT (microtubule associated protein tau): biochemical pActivity 4.5
- MEN1 (menin 1): biochemical pActivity 4.6
- RORC (RAR related orphan receptor C): biochemical pActivity 4.75
